microRNA set: TBC1D13
Species: Homo sapiens
Database: miEAA, miRTarBase mature

microRNAs (113):
hsa-miR-3667-3p hsa-miR-6818-3p hsa-miR-548w hsa-miR-8089 hsa-miR-4700-5p hsa-miR-4745-5p hsa-miR-365b-5p hsa-miR-185-5p hsa-miR-4652-5p hsa-miR-629-3p hsa-miR-2682-3p hsa-miR-202-5p hsa-miR-6781-3p hsa-miR-6891-3p hsa-miR-548j-5p hsa-miR-6760-5p hsa-miR-218-1-3p hsa-miR-519e-5p hsa-miR-6773-5p hsa-miR-6072 hsa-miR-5697 hsa-miR-181d-5p hsa-miR-548ad-5p hsa-let-7b-5p hsa-miR-5088-3p
hsa-miR-548ap-5p hsa-miR-4667-5p hsa-miR-125a-3p hsa-miR-4287 hsa-miR-4768-3p hsa-miR-1207-5p hsa-miR-4465 hsa-miR-26a-5p hsa-miR-548au-5p hsa-miR-1238-5p hsa-miR-548o-5p hsa-miR-548b-5p hsa-miR-548ay-5p hsa-miR-19b-3p hsa-miR-337-3p hsa-miR-6840-3p hsa-miR-548h-5p hsa-miR-635 hsa-miR-4434 hsa-miR-5001-3p hsa-miR-26b-5p hsa-miR-6165 hsa-miR-3144-5p hsa-miR-4481 hsa-miR-4516
hsa-miR-6828-5p hsa-miR-1253 hsa-miR-548y hsa-miR-5695 hsa-miR-181b-5p hsa-miR-6859-5p hsa-miR-4469 hsa-miR-3191-3p hsa-miR-6774-5p hsa-miR-3116 hsa-miR-5703 hsa-miR-661 hsa-miR-548aq-5p hsa-miR-548ae-5p hsa-miR-548bb-5p hsa-miR-548ak hsa-miR-6758-5p hsa-miR-3916 hsa-miR-548c-5p hsa-miR-548am-5p hsa-miR-665 hsa-miR-451b hsa-miR-648 hsa-miR-6724-5p hsa-miR-515-5p
hsa-miR-873-5p hsa-miR-6852-5p hsa-miR-1297 hsa-miR-4713-5p hsa-miR-4468 hsa-miR-519d-5p hsa-miR-548ab hsa-miR-559 hsa-miR-181c-5p hsa-miR-4644 hsa-miR-7154-5p hsa-miR-1910-3p hsa-miR-4685-3p hsa-miR-6856-5p hsa-miR-3655 hsa-miR-5192 hsa-miR-3125 hsa-miR-203a-5p hsa-miR-8060 hsa-miR-3973 hsa-miR-548i hsa-miR-181a-5p hsa-miR-7113-3p hsa-miR-505-5p hsa-miR-4696
hsa-miR-365a-5p hsa-miR-8485 hsa-miR-4763-3p hsa-miR-4758-5p hsa-miR-6810-5p hsa-miR-15b-3p hsa-miR-6867-3p hsa-miR-548a-5p hsa-miR-548d-5p hsa-miR-4306 hsa-miR-142-3p hsa-miR-548as-5p hsa-miR-548ar-5p
